# centralspindlin complex

Organism: Mus musculus
Source: Gene Ontology annotations
Aspect: cellular component
Evidence codes: IBA biological aspect of ancestor; IEA electronic annotation; ISO sequence orthology; ISS sequence or structural similarity

A heterotetrameric protein complex playing a key role in the formation of the central spindle in mitosis. Made up of two molecules each of a mitotic kinesin (ZEN-4 in Caenorhabditis elegans or MKLP1 in mammals) and of two molecules each of a GTPase activating protein (GAP) factor (CYK-4 in Caenorhabditis elegans or MgcRacGAP in mammals).

Genes annotated directly (3):
- Ect2 (epithelial cell transforming 2): part of, ISS; IEA; ISO
- Racgap1 (Rac GTPase-activating protein 1): part of, ISS; IBA; IEA; ISO
- Kif23 (kinesin family member 23): part of, ISO

Identifier: GO:0097149
Parent terms: is a intracellular protein-containing complex; part of mitotic spindle
